GO term: plasma membrane selenite transport
Species: Saccharomyces cerevisiae S288C
Database: Gene Ontology annotations
Description: The directed movement of inorganic selenite (HSeO3-1 at physiological pH) across a plasma membrane.
Identifier: GO:0097080
Synonyms: plasma membrane hydrogenselenite transport
Parent terms: is a transmembrane transport
Aspect: biological process
Evidence codes: IMP mutant phenotype

Genes annotated directly (3):
- PHO87 (SPX domain-containing inorganic phosphate transporter): involved in, IMP PMID:20688911
- JEN1 (monocarboxylate/H+ symporter): involved in, IMP PMID:20861301
- PHO84 (phosphate transporter PHO84): involved in, IMP PMID:20688911
